# Amyloidosis cutis dyschromia

Organism: Homo sapiens
Source: Orphanet rare diseases and associated genes

A rare primary cutaneous amyloidosis characterized by macular or reticulate hyperpigmentation with symmetrically distributed guttate hypo- and hyperpigmented lesions which progress gradually over the years to involve almost the entire body (with relative sparing of the face, hands, feet and neck). Patients are usually asymptomatic, however mild pruritus may be associated. Amyloid deposition in the papillary dermis is observed on skin biopsy. Systemic amyloidosis is not present and association with generalized morphea, atypical Parkinsonism, spasticity, motor weakness or colon carcinoma is rare.

Associated genes (1):
- GPNMB (glycoprotein nmb): disease-causing germline mutation(s) (loss of function), PMID:29336782

Identifier: ORPHA:319635
Parent terms: is a Primary cutaneous amyloidosis
